LAMIVUDINE
Homo sapiens, Probes & Drugs

Targets (11):
- ALB (albumin): biochemical pActivity 4.36
- ERVW-4 (endogenous retrovirus group W member 4): inhibitor; biochemical pActivity 7.38; drug target
- CACNA1S (calcium voltage-gated channel subunit alpha1 S): cellular pActivity 4.27
- CACNA1C (calcium voltage-gated channel subunit alpha1 C): cellular pActivity 4.27
- MAPT (microtubule associated protein tau): biochemical pActivity 5.45
- PDE3A (phosphodiesterase 3A): biochemical pActivity 4.58
- GAG-POL: modulator
- CACNA1D (calcium voltage-gated channel subunit alpha1 D): cellular pActivity 4.27
- HSF1 (heat shock transcription factor 1): cellular pActivity 6.54
- CACNA1F (calcium voltage-gated channel subunit alpha1 F): cellular pActivity 4.27
- LMNA (lamin A/C): biochemical pActivity 4.45
